Gene set: CD4+ Effector Memory T 3 CL0001044
Species: Homo sapiens
Database: Enrichr library Azimuth Cell Types 2021
Set type: marker genes of a cell type
Resource: https://azimuth.hubmapconsortium.org/

Genes (10):
AQP3, CCL5, IL32, IL7R, ITGA4, KLRB1, LTB, NOSIP, SERINC5, TRAC
